# regulation of chemotaxis

Organism: Macaca mulatta
Source: Gene Ontology annotations
Aspect: biological process
Evidence codes: IEA electronic annotation

Any process that modulates the frequency, rate or extent of the directed movement of a motile cell or organism in response to a specific chemical concentration gradient.

Genes annotated directly: involved in, IEA (8):
- CYRIB (CYFIP related Rac1 interactor B)
- ADGRA2 (adhesion G protein-coupled receptor A2)
- P2RX4 (purinergic receptor P2X 4)
- USP14 (ubiquitin specific peptidase 14)
- PLXNA3 (plexin A3)
- C5 (complement C5)
- PLXNA4 (plexin A4)
- EFNB2 (ephrin B2)

Further genes annotated to more specific terms (130):
A0A5F7ZLK6 ADAM10 ADAM17 AIF1 AKIRIN1 ANGPT2 ANO6 ATOH7 BMPR2 BST1 C1QBP C3AR1 C5AR1 C5AR2 CALR CAMK1D CCL1 CCL19 CCL21 CCL26 CCL3 CCL5 CCL7 CCN3 CCR1
CCR2 CCR6 CCR7 CD74 CDH13 CMKLR1 CORO1B CREB3 CSF1 CX3CR1 CXCL10 CXCL12 CXCL13 CXCL17 CXCL8 DAPK2 DNM1L DPP4 DSCAM DUSP1 EDN2 EDN3 F2RL1 F3 F7
FGF1 FGF16 FGF18 FGF2 FGF4 FGFR1 FPR2 GAS6 GPR183 HRG HSPB1 IL12A IL16 IL23A JAM3 KDR KIF21A KLRK1 LGMN LYN MAPK1 MAPK3 MCU MDK MEGF8
MET MOSPD2 MPP1 MSTN MTUS1 NCKAP1L NOTCH1 NOVA2 NTF3 NTRK3 OXSR1 PADI2 PDGFB PDGFRA PDGFRB PERP PGF PLA2G7 POU4F2 PPM1F PRKD1 PRKD2 PTK2B PTN RAC1
RAC2 RARRES2 ROBO1 ROBO2 ROBO3 SCG2 SERPINE1 SLC8B1 SLIT2 SMOC2 SPI1 STAP1 STK39 STX3 SWAP70 TGFB1 THBS1 THBS4 TNFAIP6 TNFSF18 TREM2 TRPV4 TUBB2B VEGFA VEGFB
VEGFC VEGFD WNK1 WNT5A YTHDF1

Identifier: GO:0050920
Parent terms: is a regulation of response to external stimulus; is a regulation of locomotion
Regulates: regulates chemotaxis
Child terms with annotated genes: regulation of leukocyte chemotaxis (85); positive regulation of chemotaxis (100); negative regulation of chemotaxis (19); regulation of negative chemotaxis (4); regulation of positive chemotaxis (17); regulation of smooth muscle cell chemotaxis (4); regulation of axon guidance (7); regulation of cell chemotaxis to fibroblast growth factor (6); regulation of astrocyte chemotaxis (2); regulation of endothelial cell chemotaxis (18)
